Organism: Mus musculus
Source: Enrichr library MGI Mammalian Phenotype 2017
Set type: genes associated with a phenotype

Genes (41):
Bmp7, Bnc2, Cask, Chrd, Chuk, Crk, Dhcr7, Dph1, Fgfr2, Foxe1, Foxf2, Gab1, Gad1, Grb2, Gsk3b, Gskip, Hand2, Inpp5e, Itgav, Itgb8, Kcnj13, Kcnj2, Lhx8, Tbx1, Loxl3,
Luzp1, Mn1, Osr2, Pak1ip1, Pax9, Pdgfc, Pdgfra, Pds5a, Pds5b, Phc1, Rspo2, Runx2, Satb2, Sox11, Sox5, Zeb1

Set: MP:0009888 palatal shelves fail to meet at midline
